Organism: Homo sapiens
Source: GeneSigDB
Tissue: Liver
Study organism: Human
Platform: Incyte Genomics
Source paper: PMID 19435914, Table11

Genes (26):
- BTG3 (BTG anti-proliferation factor 3)
- BZW1 (basic leucine zipper and W2 domains 1)
- CD99 (CD99 molecule (Xg blood group))
- CDKN1A (cyclin dependent kinase inhibitor 1A)
- CIRBP (cold inducible RNA binding protein)
- DNAJA1 (DnaJ heat shock protein family (Hsp40) member A1)
- DTYMK (deoxythymidylate kinase)
- EEF2 (eukaryotic translation elongation factor 2)
- FAT1 (FAT atypical cadherin 1)
- GTF3A (general transcription factor IIIA)
- LRRFIP1 (LRR binding FLII interacting protein 1)
- LSM7 (LSM7 homolog, U6 small nuclear RNA and mRNA degradation associated)
- MDK (midkine)
- NAP1L3 (nucleosome assembly protein 1 like 3)
- PCMT1 (protein-L-isoaspartate (D-aspartate) O-methyltransferase)
- PCNT (pericentrin)
- PDCD2 (programmed cell death 2)
- PSMD1 (proteasome 26S subunit, non-ATPase 1)
- PUM2 (pumilio RNA binding family member 2)
- RAB32 (RAB32, member RAS oncogene family)
- RABIF (RAB interacting factor)
- RAP1A (RAP1A, member of RAS oncogene family)
- RPS15 (ribosomal protein S15)
- SAT1 (spermidine/spermine N1-acetyltransferase 1)
- U2AF1 (U2 small nuclear RNA auxiliary factor 1)
- UQCR11 (ubiquinol-cytochrome c reductase, complex III subunit XI)

Signature: Liver_Calvisi09_26genes
Table 1. Summary of the most overt alterations in gene expression in 293ecr cells induced to express NORE1A compared with induced cells transfected with the empty vector
